Gene list: GOBP_LEUKOTRIENE_B4_METABOLIC_PROCESS
Species: Mus musculus
Database: MSigDB 2026.2.Mm, GO biological process
Description: leukotriene B4 metabolic process
Exact source: GO:0036102

Members (13):
- Cyp4a10 (cytochrome P450, family 4, subfamily a, polypeptide 10)
- Cyp4a12a (cytochrome P450, family 4, subfamily a, polypeptide 12a)
- Cyp4a12b (cytochrome P450, family 4, subfamily a, polypeptide 12B)
- Cyp4a14 (cytochrome P450, family 4, subfamily a, polypeptide 14)
- Cyp4a29 (cytochrome P450, family 4, subfamily a, polypeptide 29)
- Cyp4a30b (cytochrome P450, family 4, subfamily a, polypeptide 30b)
- Cyp4a31 (cytochrome P450, family 4, subfamily a, polypeptide 31)
- Cyp4a32 (cytochrome P450, family 4, subfamily a, polypeptide 32)
- Cyp4f14 (cytochrome P450, family 4, subfamily f, polypeptide 14)
- Cyp4f15 (cytochrome P450, family 4, subfamily f, polypeptide 15)
- Cyp4f18 (cytochrome P450, family 4, subfamily f, polypeptide 18)
- Cyp4f40 (cytochrome P450, family 4, subfamily f, polypeptide 40)
- Ptgr1 (prostaglandin reductase 1)
